microRNA set: positive regulation of mesoderm formation (GO:1905904)
Species: Mus musculus
Database: miEAA, GO Annotations mature

microRNAs (1):
- mmu-miR-1a-3p
